plasma membrane (GO:0005886)
Rattus norvegicus, miEAA, GO Annotations indirect mature

microRNAs (109):
rno-let-7a-5p, rno-let-7b-5p, rno-let-7c-5p, rno-let-7d-3p, rno-let-7d-5p, rno-let-7e-5p, rno-let-7f-5p, rno-let-7i-5p, rno-miR-1-3p, rno-miR-100-5p, rno-miR-10b-5p, rno-miR-122-5p, rno-miR-124-3p, rno-miR-125a-3p, rno-miR-125a-5p, rno-miR-125b-5p, rno-miR-128-3p, rno-miR-129-5p, rno-miR-130a-3p, rno-miR-132-3p, rno-miR-133a-3p, rno-miR-133a-5p, rno-miR-133b-3p, rno-miR-135a-5p, rno-miR-138-5p,
rno-miR-139-5p, rno-miR-140-3p, rno-miR-141-3p, rno-miR-142-5p, rno-miR-144-3p, rno-miR-146a-5p, rno-miR-150-5p, rno-miR-151-5p, rno-miR-16-5p, rno-miR-17-5p, rno-miR-181a-5p, rno-miR-181c-5p, rno-miR-181d-3p, rno-miR-185-5p, rno-miR-187-3p, rno-miR-193b-3p, rno-miR-195-5p, rno-miR-199a-5p, rno-miR-19b-3p, rno-miR-200a-3p, rno-miR-200a-5p, rno-miR-200b-5p, rno-miR-200c-5p, rno-miR-206-3p, rno-miR-208a-3p,
rno-miR-21-3p, rno-miR-21-5p, rno-miR-210-5p, rno-miR-212-3p, rno-miR-214-3p, rno-miR-216a-5p, rno-miR-218a-5p, rno-miR-22-5p, rno-miR-221-5p, rno-miR-223-3p, rno-miR-24-3p, rno-miR-25-3p, rno-miR-26a-5p, rno-miR-26b-5p, rno-miR-27a-3p, rno-miR-290, rno-miR-292-5p, rno-miR-298-5p, rno-miR-29a-3p, rno-miR-29b-1-5p, rno-miR-29b-3p, rno-miR-29c-3p, rno-miR-30a-3p, rno-miR-30a-5p, rno-miR-30b-5p,
rno-miR-30c-1-3p, rno-miR-30c-5p, rno-miR-30e-5p, rno-miR-320-3p, rno-miR-335, rno-miR-342-3p, rno-miR-344b-1-3p, rno-miR-34a-3p, rno-miR-34a-5p, rno-miR-34c-5p, rno-miR-351-3p, rno-miR-351-5p, rno-miR-378a-3p, rno-miR-378a-5p, rno-miR-382-5p, rno-miR-383-5p, rno-miR-384-5p, rno-miR-409a-3p, rno-miR-450a-5p, rno-miR-455-5p, rno-miR-494-3p, rno-miR-497-5p, rno-miR-499-5p, rno-miR-503-5p, rno-miR-652-3p,
rno-miR-672-5p, rno-miR-92a-3p, rno-miR-92b-3p, rno-miR-93-5p, rno-miR-98-5p, rno-miR-99a-5p, rno-miR-99b-5p, rno-miR-9a-3p, rno-miR-9a-5p
